Organism: Homo sapiens
Source: Harmonizome
Sets of proteins targeted by drugs by manual literature curation

Acetoacetyl-Coenzyme A: ACADS, ECHS1, HADH
(2R,3R,4S,5R)-2-[6-amino-8-[(3,4-dichlorophenyl)methylamino]purin-9-yl]-5-(hydroxymethyl)oxolane-3,4-diol: BAG1, HSPA8
3-(4-Fluorophenyl)-1-Hydroxy-2-(Pyridin-4-Yl)-1h-Pyrrolo[3,2-B]Pyridine: MAPK14
N-Alpha-(2-Naphthylsulfonyl)-N(3-Amidino-L-Phenylalaninyl)Isopipecolinic Acid Methyl Ester: PRSS1
1,4-Dithio-Alpha-D-Mannose: AMY2B
Glyceraldehyde-3-Phosphate: SLCO2A1
  An aldotriose phosphate that is the 3-phospho derivative of glyceraldehyde. It is an important metabolic intermediate in several central metabolic pathways in all organisms. (Chemical Entities of Biological Interest Ontology, CHEBI_17138)
(2S)-1-(1H-INDOL-3-YL)-3-{[5-(3-METHYL-1H-INDAZOL-5-YL)PYRIDIN-3-YL]OXY}PROPAN-2-AMINE: AKT2, GSK3B, PKIA, PRKACA
4-{[4-(4-fluoro-3-methylphenyl)-1,3-thiazol-2-yl]amino}-2-hydroxybenzoic acid: HPGDS
Glutamine t-butyl ester: QPCT
4-AMINO-2-HEXYLOXY-6-HYDROXYMETHYL-TETRAHYDRO-PYRAN-3,5-DIOL: ABO
1-methyl-3-naphthalen-2-yl-1H-pyrazolo[3,4-d]pyrimidin-4-amine: PIK3CG
4-[(3AS,4R,7R,8AS,8BR)-2-(1,3-BENZODIOXOL-5-YLMETHYL)-7-HYDROXY-1,3-DIOXODECAHYDROPYRROLO[3,4-A]PYRROLIZIN-4-YL]BENZENECARBOXIMIDAMIDE: F2
2-(2-METHYLPHENYL)-1H-INDOLE-6-CARBOXIMIDAMIDE: PRSS1
(Tert-Butyloxycarbonyl)-Alanyl-Alanyl-Amine: CELA1
{[7-(Difluoro-Phosphono-Methyl)-Naphthalen-2-Yl]-Difluoro-Methyl}-Phosphonic Acid: PTPN1
2-{2-[(3,5-dimethylphenyl)amino]pyrimidin-4-yl}-N-[(1S)-2-hydroxy-1-methylethyl]-4-methyl-1,3-thiazole-5-carboxamide: SYK
Alpha-Aminobutyric Acid: EGF, GATM
  An alpha-amino acid that is butyric acid bearing a single amino substituent located at position 2. (Chemical Entities of Biological Interest Ontology, CHEBI_35621)
Ethyl carbamate: AOX1, MPO, PLA2G4A
  A carbamate ester obtained by the formal condensation of ethanol with carbamic acid. It has been found in alcoholic beverages. (Chemical Entities of Biological Interest Ontology, CHEBI_17967)
P1-(Adenosine-5'-P5-(Uridine-5')Pentaphosphate: CMPK1
'5'-O-(N-(L-Prolyl)-Sulfamoyl)Adenosine: EPRS1
2-DEOXY-3,4-BIS-O-[3-(4-HYDROXYPHENYL)PROPANOYL]-L-THREO-PENTARIC ACID: PYGM
1-Benzyl-3-(4-Methoxy-Benzenesulfonyl)-6-Oxo-Hexahydro-Pyrimidine-4-Carboxylic Acid Hydroxyamide: MMP3
(5-(PYRIDIN-3-YL)FURAN-2-YL)METHANAMINE: CYP2A6
  A ring assembly that has formula C10H10N2O. (Chemical Entities of Biological Interest Ontology, CHEBI_41804)
4-[4-(1-Amino-1-Methylethyl)Phenyl]-5-Chloro-N-[4-(2-Morpholin-4-Ylethyl)Phenyl]Pyrimidin-2-Amine: FGFR2
N-[4-(2-{2-[3-(2-Bromo-Acetylamino)-Propionylamino]-3-Hydroxy-Propionylamino}-Ethyl)-Phenyl]-Oxalamic Acid: PTPN1
Fructose-6-Phosphate: FBP1, GPI, PFKFB1, PFKFB4
'5'-O-(N-(L-Alanyl)-Sulfamoyl)Adenosine: EPRS1
2-(3-AMINO-2,5,6-TRIMETHOXYPHENYL)ETHYL 5-CHLORO-2,4-DIHYDROXYBENZOATE: HSP90AB1, HSP90B1
(3R,4R)-1-{6-[3-(METHYLSULFONYL)PHENYL]PYRIMIDIN-4-YL}-4-(2,4,5-TRIFLUOROPHENYL)PIPERIDIN-3-AMINE: DPP4
  An aminopiperidine that has formula C22H21F3N4O2S. (Chemical Entities of Biological Interest Ontology, CHEBI_43835)
1-N-(4-SULFAMOYLPHENYL-ETHYL)-2,4,6-TRIMETHYLPYRIDINIUM: CA2

Collection: DrugBank Drug Targets
